sterile (part 1 of 5)
Caenorhabditis elegans, WormBase phenotype annotations

Animals generate defective gametes, are otherwise unable to reproduce or they generate progeny that are unable to reproduce.

Identifier: WBPhenotype:0000688
Synonyms: semi sterile
Parent terms: is a fertility reduced
Child terms with annotated genes: male sterile (34); hermaphrodite sterile (1062); sterile progeny (805); adult-onset sterility (1)
Further genes annotated only to more specific terms: 660

Genes whose perturbation gives this phenotype (2920):
- 21ur-10411: (allele) WB:WBVar02147832
- 21ur-10699: (allele) WB:WBVar02146844
- 21ur-11083 (ncRNA): (allele) WB:WBVar02147832
- 21ur-11608: (allele) WB:WBVar02125564
- 21ur-1192: (allele) WB:WBVar00252467
- 21ur-12110: (allele) WB:WBVar00249306
- 21ur-12179 (ncRNA): (allele) WB:WBVar00249707
- 21ur-12205: (allele) WB:WBVar02146687
- 21ur-12271: (allele) WB:WBVar00597600
- 21ur-12335: (allele) WB:WBVar02146296
- 21ur-12364: (allele) WB:WBVar00251036
- 21ur-12422: (allele) WB:WBVar02147832
- 21ur-12482: (allele) WB:WBVar02146844
- 21ur-12537: (allele) WB:WBVar02147832
- 21ur-12678: (allele) WB:WBVar00249707
- 21ur-12911: (allele) WB:WBVar02147832
- 21ur-12960: (allele) WBPaper00032450
- 21ur-13306: (allele) WB:WBVar02148356
- 21ur-13413: (allele) WB:WBVar02148312
- 21ur-13493: (allele) WB:WBVar00252474
- 21ur-1387 (ncRNA): (allele) WB:WBVar02147832
- 21ur-13894: (allele) WB:WBVar02147832
- 21ur-14050: (allele) WB:WBVar02148312
- 21ur-14084: (allele) WB:WBVar00250712
- 21ur-14332: (allele) WB:WBVar00250988
- 21ur-14436: (allele) WB:WBVar02147832
- 21ur-14649: (allele) WB:WBVar00250475
- 21ur-14981: (allele) WB:WBVar02145161
- 21ur-15040: (allele) WB:WBVar02147832
- 21ur-15061: (allele) WB:WBVar02147832
- 21ur-15245: (allele) WB:WBVar02147832
- 21ur-15423: (allele) WB:WBVar00252860
- 21ur-15588: (allele) WB:WBVar00250946
- 21ur-15611 (ncRNA): (allele) WB:WBVar00251300
- 21ur-1655: (allele) WB:WBVar02147832
- 21ur-1853: (allele) WB:WBVar02147832
- 21ur-1959 (ncRNA): (allele) WB:WBVar02148312
- 21ur-2132: (allele) WB:WBVar02147832
- 21ur-2135: (allele) WB:WBVar02147832
- 21ur-2842: (allele) WB:WBVar02147832
- 21ur-2905: (allele) WB:WBVar02148312
- 21ur-3201: (allele) WB:WBVar02147832
- 21ur-3472 (ncRNA): (allele) WB:WBVar00251267
- 21ur-3552: (allele) WB:WBVar00249707
- 21ur-3742: (allele) WB:WBVar00249707
- 21ur-4020: (allele) WB:WBVar02147832
- 21ur-4564 (ncRNA): (allele) WB:WBVar02147832
- 21ur-4752 (ncRNA): (allele) WB:WBVar02147832
- 21ur-4781: (allele) WB:WBVar02147832
- 21ur-4971: (allele) WB:WBVar02147832
- 21ur-5149 (ncRNA): (allele) WB:WBVar00252860
- 21ur-5251 (ncRNA): (allele) WB:WBVar02147832
- 21ur-5252: (allele) WB:WBVar02147832
- 21ur-5661 (ncRNA): (allele) WB:WBVar02147832
- 21ur-626: (allele) WB:WBVar00249707
- 21ur-6807: (allele) WB:WBVar02147832
- 21ur-6860: (allele) WB:WBVar02147832
- 21ur-7269: (allele) WB:WBVar00250707
- 21ur-7288 (ncRNA): (allele) WB:WBVar02147832
- 21ur-7379: (allele) WB:WBVar02147832
- 21ur-7689: (allele) WB:WBVar02147832
- 21ur-7788: (allele) WB:WBVar00252107
- 21ur-7910: (allele) WB:WBVar02147832
- 21ur-8348: (allele) WB:WBVar00252860
- 21ur-8405: (allele) WB:WBVar02147832
- 21ur-8482: (allele) WB:WBVar02147832
- 21ur-8512: (allele) WB:WBVar02146844
- 21ur-8754: (allele) WB:WBVar00251267
- 21ur-8828: (allele) WB:WBVar00251300
- 21ur-9277 (ncRNA): (allele) WB:WBVar02147832
- 21ur-9557: (allele) WB:WBVar00252107
- 21ur-9905 (ncRNA): (allele) WB:WBVar00250965
- 3R5.3: (allele) WB:WBVar00252340
- aars-2: (RNAi) WBPaper00038381
- aatf-1: (allele) WB:WBVar00317368
- abc-1: (allele) WBPaper00003120
- abce-1: (RNAi) WBPaper00029258
- abcf-1: (RNAi) WBPaper00038381
- abi-1: (RNAi) WBPaper00027135; (RNAi) WBPaper00029258
- abtm-1: (allele) WB:WBVar00251565
- abu-14: (allele) WB:WBVar01473746
- AC3.14: (allele) WB:WBVar02125563
- acaa-2: (allele) WBPaper00037963
- acbp-3: (allele) WB:WBVar00251736
- acdh-10: (allele) WB:WBVar00296452
- ace-4: (RNAi) WBPaper00027756
- acl-2 (1-acylglycerol-3-phosphate O-acyltransferase;Putative 1-acyl-sn-glycerol-3-phosphate acyltransferase acl-2): (allele) WB:WBVar02125485; (allele) WB:WBVar02125486
- acl-6 (Phospholipid/glycerol acyltransferase domain-containing protein;putative glycerol-3-phosphate acyltransferase, mitochondrial): (allele) WB:WBVar02125480; (allele) WB:WBVar02125481
- acl-8: (allele) WB:WBVar00296683; (allele) WB:WBVar00317289
- acl-9: (allele) WB:WBVar00296683; (allele) WB:WBVar00317289
- acly-1: (allele) WB:WBVar00597548
- acn-1: (allele) WB:WBVar00249870; (RNAi) WBPaper00026635
- aco-2: (RNAi) WBPaper00038381
- acr-16: (allele) WB:WBVar00250010
- acr-2: (allele) WB:WBVar00323212
- acr-9: (allele) WB:WBVar00249428
- acs-1: (allele) WB:WBVar00317282; (allele) WB:WBVar01429607; (RNAi) WBPaper00038381; 2 more
- act-1: (RNAi) WBPaper00026635; (RNAi) WBPaper00046120
- act-2: (RNAi) WBPaper00026635; (RNAi) WBPaper00046120
- act-3: (RNAi) WBPaper00026635; (RNAi) WBPaper00046120
- act-4: (RNAi) WBPaper00026635; (RNAi) WBPaper00038381
- act-5: (RNAi) WBPaper00026635; (RNAi) WBPaper00038381
- acy-1: (allele) WB:WBVar00317290
- acy-2: (allele) WB:WBVar02146297
- acy-4 (adenylate cyclase): (allele) WBPaper00041364; (allele) WB:WBVar00251384
- ada-2: (RNAi) WBPaper00005486; (RNAi) WBPaper00047010
- adk-1: (allele) WB:WBVar00251449; (allele) WB:WBVar02145163
- adr-2: (allele) WB:WBVar00249702
- adsl-1: (allele) WB:WBVar00252038; (RNAi) WBPaper00029258; (RNAi) WBPaper00040559
- adt-2: (allele) WB:WBVar00249997
- agef-1: (allele) WB:WBVar00250665; (RNAi) WBPaper00040559
- ags-3: (allele) WB:WBVar00251256
- ahcy-1: (allele) WB:WBVar00251216; (RNAi) WBPaper00046981
- aipl-1: (RNAi) WBPaper00028381
- air-1: (allele) WBPaper00001474; (allele) WB:WBVar00249862; (allele) WB:WBVar02148339; 1 more
- air-2: (allele) WBPaper00003985; (RNAi) WBPaper00036019; (RNAi) WBPaper00032251
- akap-17A (RRM domain-containing protein): (allele) WB:WBVar00250518
- alg-1: (allele) WB:WBVar00249417; (RNAi) WBPaper00040559; (RNAi) WBPaper00041416
- alg-2: (RNAi) WBPaper00041416
- algn-11: (RNAi) WBPaper00029258
- algn-6: (allele) WB:WBVar00250529
- algn-8: (allele) WB:WBVar00600812; (allele) WB:WBVar00603991; (RNAi) WBPaper00029258
- alh-1: (allele) WB:WBVar00604081
- alkb-8: (allele) WB:WBVar00252385
- ama-1: (allele) WBPaper00001019; (allele) WBPaper00001073; (allele) WBPaper00040140; 2 more
- ani-1: (allele) WB:WBVar00317347
- ani-2: (RNAi) WBPaper00038381
- anr-42: (RNAi) WBPaper00026635
- anr-45: (RNAi) WBPaper00003554
- ant-1.1 (ADP/ATP translocase): (RNAi) WBPaper00040984; (RNAi) WBPaper00046981
- ant-1.3: (RNAi) WBPaper00029258
- aos-1: (RNAi) WBPaper00038381
- apa-2: (allele) WB:WBVar00251357
- apb-1: (allele) WB:WBVar00250363; (allele) WB:WBVar00250479; (RNAi) WBPaper00038381
- apc-1: (allele) WB:WBVar00000194; (RNAi) WBPaper00038381
- apc-11: (RNAi) WBPaper00038381
- apc-2: (RNAi) WBPaper00038381
- ape-1: (allele) WB:WBVar00251525
- apg-1: (allele) WB:WBVar00250257
- aph-1: (allele) WB:WBVar00296346
- aph-2: (allele) WB:WBVar02125135
- apm-1 (MHD domain-containing protein): (RNAi) WBPaper00040559; (RNAi) WBPaper00040984
- appg-1: (RNAi) WBPaper00029258
- apr-1: (allele) WBPaper00003991
- aps-1: (allele) WB:WBVar00249957; (RNAi) WBPaper00038381
- aps-2: (allele) WB:WBVar00251725; (RNAi) WBPaper00027756
- aps-3: (RNAi) WBPaper00038381
- aptf-1: (allele) WB:WBVar02145144
- apx-1: (allele) WB:WBVar00252119
- arch-1: (allele) WB:WBVar00296689
- arf-1 (ADP-ribosylation factor 1-like 2): (RNAi) WBPaper00025163; (RNAi) WBPaper00038381; (RNAi) WBPaper00046120
- arf-5: (allele) WB:WBVar00250840; (RNAi) WBPaper00027756; (RNAi) WBPaper00027135; 2 more
- ari-1.1: (allele) WB:WBVar00251231
- arl-1: (allele) WB:WBVar00250899
- arl-8: (allele) WB:WBVar00251375; (allele) WB:WBVar00251378
- arle-14: (allele) WB:WBVar02141125
- arp-1: (allele) WB:WBVar00296302
- arp-11: (RNAi) WBPaper00029258; (RNAi) WBPaper00038381
- arx-3 (Actin-related protein 2/3 complex subunit): (allele) WB:WBVar00251420; (RNAi) WBPaper00029258
- arx-4: (RNAi) WBPaper00029258; (RNAi) WBPaper00046120
- arx-5: (RNAi) WBPaper00029258
- arx-7: (RNAi) WBPaper00029258
- asb-1: (allele) WBPaper00028999; (RNAi) WBPaper00005486; (RNAi) WBPaper00038381; 1 more
- asb-2: (allele) WB:WBVar00251142
- asg-1: (allele) WB:WBVar00252177; (allele) WB:WBVar00252501; (RNAi) WBPaper00029258; 1 more
- asg-2: (RNAi) WBPaper00040984
- ash-2: (allele) WB:WBVar00250865; (allele) WB:WBVar00250867
- asns-1: (allele) WB:WBVar02147011; (RNAi) WBPaper00029258
- atad-3: (RNAi) WBPaper00038381; (RNAi) WBPaper00040984
- atf-7: (allele) WB:WBVar00252889
- atg-16.2: (allele) WB:WBVar02145144
- atg-2: (allele) WB:WBVar00603983
- atg-7: (allele) WB:WBVar00249858; (allele) WB:WBVar00251770
- atgl-1: (allele) WB:WBVar00251892
- atl-1: (allele) WB:WBVar00249879
- atln-1: (RNAi) WBPaper00038381
- atm-1: (allele) WBPaper00051555
- atp-1 (ATP synthase subunit alpha, mitochondrial): (RNAi) WBPaper00038381
- atp-2: (RNAi) WBPaper00038381
- atp-3: (RNAi) WBPaper00038381
- atp-4: (RNAi) WBPaper00038381
- atp-5: (RNAi) WBPaper00029258
- attf-3: (allele) WB:WBVar00250298; (RNAi) WBPaper00027756; (RNAi) WBPaper00027135
- atx-2: (allele) WB:WBVar00252219; (allele) WB:WBVar00252871; (RNAi) WBPaper00038381
- ave-1 (SAM domain-containing protein): (allele) WB:WBVar02147159
- axl-1: (allele) WB:WBVar00250320
- B0041.9: (RNAi) WBPaper00036244; (RNAi) WBPaper00038381
- B0207.6: (allele) WB:WBVar02125510; (allele) WB:WBVar02143877
- B0207.7 (Protein kinase domain-containing protein): (allele) WB:WBVar00597599
- B0250.19: (RNAi) WBPaper00038381
- B0280.17: (allele) WB:WBVar02125564; (allele) WB:WBVar02141140; (RNAi) WBPaper00036019
- B0280.9: (allele) WB:WBVar02125591
- B0336.7: (allele) WB:WBVar00250621
- B0393.10: (allele) WB:WBVar00317333
- B0395.3: (allele) WB:WBVar02125565
- B0412.6: (RNAi) WBPaper00038381; (RNAi) WBPaper00036019
- B0412.7: (RNAi) WBPaper00038381; (RNAi) WBPaper00036019
- B0464.9: (allele) WB:WBVar00250319
- B0511.6: (RNAi) WBPaper00040559
- B0545.4: (RNAi) WBPaper00027756
- B0564.2: (allele) WB:WBVar02125601
- baf-1: (allele) WB:WBVar00250319; (RNAi) WBPaper00029258
- bcas-2: (RNAi) WBPaper00029258; (RNAi) WBPaper00032287; (RNAi) WBPaper00038381
- bcf-1: (allele) WB:WBVar00252233
- bckd-1B: (RNAi) WBPaper00029258
- bcl-7: (allele) WBPaper00046304
- bcs-1: (allele) WB:WBVar00249462
- bec-1: (allele) WBPaper00050047; (allele) WB:WBVar00249520
- ben-1: (RNAi) WBPaper00029258
- best-1: (allele) WB:WBVar02125601
- bet-1: (RNAi) WBPaper00029258
- bicd-1: (allele) WB:WBVar00252107
- bli-4: (allele) WBPaper00002829
- blmp-1: (RNAi) WBPaper00029258
- bop-1 (Ribosome biogenesis protein BOP1 homolog): (RNAi) WBPaper00040559
- bpl-1: (allele) WB:WBVar01429565; (allele) WB:WBVar02125209
- brc-2: (allele) WBPaper00031869
- bris-1: (allele) WB:WBVar00251996
- btb-20: (RNAi) WBPaper00005486
- btbz-2: (allele) WB:WBVar00251604
- bub-1: (allele) WBPaper00033465; (RNAi) WBPaper00038381; (RNAi) WBPaper00036019
- bud-13: (RNAi) WBPaper00036244; (RNAi) WBPaper00038381
- bud-31: (RNAi) WBPaper00029258; (RNAi) WBPaper00032287; (RNAi) WBPaper00036244; 1 more
- bus-12: (allele) WB:WBVar02146663
- bus-24: (allele) WB:WBVar02125156
- bus-8B: (allele) WB:WBVar00250403
- byn-1: (allele) WB:WBVar00252925; (RNAi) WBPaper00036429; (RNAi) WBPaper00038381; 1 more
- C02B8.11: (allele) WB:WBVar02148004
- C02F5.12 (Putative zinc finger protein C02F5.12): (RNAi) WBPaper00038381
- C03A3.3: (allele) WB:WBVar02141089
- C03D6.1: (allele) WB:WBVar02125628
- C04D8.2: (allele) WB:WBVar02147044
- C04D8.3: (allele) WB:WBVar02147044
- C04D8.4: (allele) WB:WBVar02147044
- C04D8.5: (allele) WB:WBVar02147044
- C05C8.7: (RNAi) WBPaper00038381
- C05D2.11: (allele) WB:WBVar00249749
- C06A1.9: (RNAi) WBPaper00026635; (RNAi) WBPaper00030999; (RNAi) WBPaper00040559
- C06A5.3 (PWWP domain-containing protein): (allele) WB:WBVar00597553
- C06B8.t2: (allele) WB:WBVar00252857
- C06E4.6 (DeHydrogenases, Short chain): (RNAi) WBPaper00029258
- C06E7.4: (RNAi) WBPaper00037682
- C06H2.7: (allele) WBPaper00036214
- C07H6.10 (ncRNA): (allele) WBPaper00040966; (RNAi) WBPaper00032974; (RNAi) WBPaper00040559
- C08B11.14: (allele) WB:WBVar00252778
- C09D4.4: (allele) WB:WBVar00296368
- C09G4.4: (RNAi) WBPaper00003145
- C10F3.10 (ncRNA): (allele) WB:WBVar02146297
- C10F3.11: (allele) WB:WBVar02146297
- C10F3.12: (allele) WB:WBVar02146297
- C10F3.13: (allele) WB:WBVar02146297
- C10F3.14: (allele) WB:WBVar02146297
- C10F3.17 (ncRNA): (allele) WB:WBVar02146297
- C10F3.9: (allele) WB:WBVar02146297
- C11D2.4: (allele) WB:WBVar00251628
- C11D2.7: (allele) WB:WBVar00251628
- C14A4.13: (allele) WB:WBVar00252463
- C14C11.2: (RNAi) WBPaper00005486
- C15A11.2: (RNAi) WBPaper00029258
- C15F1.8 (Ribosomal protein L29): (allele) WB:WBVar00252000
- C16A3.11: (RNAi) WBPaper00038381
- C16C8.4 (Ubiquitin-like domain-containing protein): (RNAi) WBPaper00029258
- C16D2.1: (RNAi) WBPaper00027135; (RNAi) WBPaper00044281
- C17C3.24: (allele) WB:WBVar00249327
- C18A3.3: (allele) WB:WBVar02125199
- C18D4.t1: (RNAi) WBPaper00036429
- C18E9.7: (allele) WB:WBVar00249975
- C24F3.2: (RNAi) WBPaper00005486
- C25A1.16: (RNAi) WBPaper00040559; (RNAi) WBPaper00036019
- C25D7.10: (allele) WB:WBVar02125140
- C25D7.19: (allele) WB:WBVar01474431; (allele) WB:WBVar02125140
- C26E6.12: (RNAi) WBPaper00029258
- C27A12.14: (allele) WB:WBVar00251231
- C27C12.9: (allele) WB:WBVar00250911
- C27F2.10: (allele) WB:WBVar00252176
- C27H5.12: (allele) WB:WBVar02148336
- C27H5.2: (allele) WB:WBVar02148336
- C28A5.12: (allele) WB:WBVar00249523
- C28A5.t2: (allele) WB:WBVar00249523; (RNAi) WBPaper00038381
- C31H5.6: (RNAi) WBPaper00040984
- C32D5.10: (RNAi) WBPaper00029258
- C32D5.12: (allele) WB:WBVar00251373
- C32D5.18: (allele) WB:WBVar00601008
- C32D5.8: (allele) WB:WBVar00601008
- C33D12.17: (allele) WBPaper00032309
- C33G3.4: (allele) WB:WBVar00600810
- C34H3.9: (allele) WB:WBVar00250145
- C35A5.12: (allele) WB:WBVar02148285
- C35A5.13: (allele) WB:WBVar02148285
- C35E7.10: (allele) WB:WBVar00252643
- C36A4.4 (putative UDP-N-acetylglucosamine pyrophosphorylase): (RNAi) WBPaper00038381
- C36B1.14: (RNAi) WBPaper00036244
- C36E6.2 (Nbr1 FW domain-containing protein): (RNAi) WBPaper00026635
- C36H8.1: (allele) WB:WBVar00249432
- C37A2.t1: (RNAi) WBPaper00029258
- C37A5.11: (RNAi) WBPaper00027135
- C37C3.2: (RNAi) WBPaper00038381
- C37E2.7: (allele) WB:WBVar00249306
- C40C9.15 (ncRNA): (allele) WB:WBVar00249428
- C40C9.16: (allele) WB:WBVar00249428
- C42C1.12: (allele) WB:WBVar00249431
- C42C1.3: (RNAi) WBPaper00040559
- C43F9.5: (allele) WB:WBVar00597562
- C44H4.6: (allele) WB:WBVar00252505
- C45B2.10: (allele) WB:WBVar00249451
- C46A5.1 (Tyrosine-protein phosphatase domain-containing protein): (allele) WB:WBVar00600811
- C46G7.1: (RNAi) WBPaper00040984
- C47E8.11: (RNAi) WBPaper00036429; (RNAi) WBPaper00046852
- C47E8.t1: (RNAi) WBPaper00036429
- C47G2.3: (RNAi) WBPaper00038381
- C48B6.2: (RNAi) WBPaper00029258; (RNAi) WBPaper00040559
- C49A9.9: (RNAi) WBPaper00038381
- C50F4.12: (allele) WB:WBVar00252327; (allele) WB:WBVar02141157
- C50F4.6: (RNAi) WBPaper00027135
- C50H2.13 (uncharacterized protein): (allele) WB:WBVar02148356
- C52E12.8: (allele) WB:WBVar00249846
- C52E12.t2: (allele) WB:WBVar00249846
- C52E12.t3: (allele) WB:WBVar00249846
- C53D5.5: (RNAi) WBPaper00029258
- C53H9.2: (RNAi) WBPaper00040559
- C55A6.11: (allele) WB:WBVar01473858
- cacn-1: (allele) WB:WBVar00251825; (RNAi) WBPaper00029258; (RNAi) WBPaper00036244
- cah-4: (allele) WB:WBVar00251634
- cap-1: (RNAi) WBPaper00038381
- cap-2: (allele) WB:WBVar00241119; (RNAi) WBPaper00029258
- capg-1: (allele) WBPaper00032450; (allele) WB:WBVar00604037; (RNAi) WBPaper00029258
- capg-2: (allele) WBPaper00032450
- car-1: (allele) WBPaper00026922
- cars-1: (RNAi) WBPaper00038381; (RNAi) WBPaper00040559
- cas-1: (allele) WBPaper00041203
- cbd-1: (RNAi) WBPaper00038381
- cbp-1 (Protein cbp-1): (allele) WBPaper00026863; (RNAi) WBPaper00038381
- cbp-2: (RNAi) WBPaper00029258
- cbp-3: (RNAi) WBPaper00029258; (RNAi) WBPaper00040984; (RNAi) WBPaper00036019
- ccb-1 (Guanylate kinase/L-type calcium channel beta subunit domain-containing protein): (allele) WB:WBVar02148286
- ccct-1: (allele) WB:WBVar00251265; (RNAi) WBPaper00029258
- ccdc-55: (RNAi) WBPaper00040559
- ccep-290: (allele) WB:WBVar00296757
- ccep-97: (allele) WB:WBVar00296742
- ccf-1: (RNAi) WBPaper00029258; (RNAi) WBPaper00038381
- ccm-3 (Programmed cell death protein 10 homolog): (allele) WB:WBVar00251635; (RNAi) WBPaper00038381
- ccr-4: (allele) WB:WBVar00250314; (RNAi) WBPaper00026635
- cct-1: (RNAi) WBPaper00038381; (RNAi) WBPaper00036019; (RNAi) WBPaper00046852
- cct-2: (RNAi) WBPaper00031019; (RNAi) WBPaper00038381; (RNAi) WBPaper00046852
- cct-3: (RNAi) WBPaper00036019; (RNAi) WBPaper00046852
- cct-4: (RNAi) WBPaper00038381; (RNAi) WBPaper00046852
- cct-5: (RNAi) WBPaper00038381; (RNAi) WBPaper00036019
- cct-6: (allele) WB:WBVar00251950; (RNAi) WBPaper00038381; (RNAi) WBPaper00046852
- cct-7: (RNAi) WBPaper00038381; (RNAi) WBPaper00046852
- cct-8: (RNAi) WBPaper00038381; (RNAi) WBPaper00046852
- cdap-2: (allele) WB:WBVar01474124
- cdc-25.1 (M-phase inducer phosphatase cdc-25.1): (RNAi) WBPaper00005131; (RNAi) WBPaper00038381; (RNAi) WBPaper00040559; 1 more
- cdc-25.2: (allele) WB:WBVar00249651
- cdc-25.4: (allele) WB:WBVar00252639
- cdc-37: (allele) WB:WBVar00251291; (RNAi) WBPaper00029258
- cdc-42: (RNAi) WBPaper00027756; (RNAi) WBPaper00027135
- cdc-48.1: (RNAi) WBPaper00026635; (RNAi) WBPaper00030999; (RNAi) WBPaper00040559
- cdc-48.2: (RNAi) WBPaper00030999
- cdc-48.3 (ATPase family protein 2 homolog): (allele) WB:WBVar00251370; (RNAi) WBPaper00029258
- cdc-5L: (allele) WB:WBVar00252205; (RNAi) WBPaper00036244
- cdc-6: (allele) WB:WBVar00296315; (allele) WB:WBVar00296715; (RNAi) WBPaper00029258
- cdc-7: (allele) WBPaper00055989
- cdd-2: (allele) WB:WBVar00249771
- cdgs-1: (RNAi) WBPaper00026635
- cdk-1: (RNAi) WBPaper00025163; (RNAi) WBPaper00038381; (RNAi) WBPaper00036019
- cdk-11.1: (RNAi) WBPaper00027756
- cdk-12: (allele) WB:WBVar00252442; (RNAi) WBPaper00027756; (RNAi) WBPaper00027135; 2 more
- cdk-2: (allele) WB:WBVar00251161; (RNAi) WBPaper00003554
- cdk-4: (allele) WB:WBVar00252908; (allele) WB:WBVar02146689
- cdk-8: (RNAi) WBPaper00027756
- cdk-9: (allele) WB:WBVar00251703
- cdl-1: (allele) WB:WBVar00249778; (RNAi) WBPaper00005142
- cdt-1: (RNAi) WBPaper00029258
- cdt-2: (allele) WB:WBVar00252163; (allele) WB:WBVar00252612; (RNAi) WBPaper00029258
- cebp-2: (allele) WB:WBVar00600820
- cec-3: (allele) WB:WBVar02145162
- cec-5: (allele) WB:WBVar01474088
- ced-10: (allele) WB:WBVar00249632
- ced-12 (Cell death abnormality protein 12): (allele) WBPaper00004897
- ced-9: (allele) WB:WBVar00090306
- ceh-10: (allele) WB:WBVar00250334
- ceh-16: (allele) WB:WBVar00251603
- ceh-18: (allele) WB:WBVar00088899; (RNAi) WBPaper00027756; (RNAi) WBPaper00029258
- ceh-21: (allele) WB:WBVar00250331
- ceh-22: (allele) WB:WBVar00249476
- ceh-24: (RNAi) WBPaper00029258
- ceh-27: (allele) WB:WBVar00250359; (RNAi) WBPaper00029258
- ceh-28: (allele) WB:WBVar00250265
- ceh-31: (allele) WBPaper00032309
- ceh-32: (allele) WB:WBVar00249299
- ceh-34: (allele) WB:WBVar00252341; (allele) WB:WBVar00252760
- ceh-36: (allele) WB:WBVar00249304
- ceh-37: (allele) WB:WBVar00249306
- ceh-38: (allele) WB:WBVar00249338
- ceh-43: (allele) WB:WBVar00249523; (RNAi) WBPaper00038381
- ceh-45: (allele) WB:WBVar00250817
- ceh-51: (allele) WB:WBVar00251062
- ceh-6: (allele) WB:WBVar00253005; (RNAi) WBPaper00027135; (RNAi) WBPaper00040559; 1 more
- ceh-60: (RNAi) WBPaper00027756
- ceh-86: (RNAi) WBPaper00029258
- ceh-87: (allele) WB:WBVar00251057
- ceh-88: (allele) WB:WBVar00249325
- cfim-1: (allele) WB:WBVar00250421; (RNAi) WBPaper00029258
- cfim-2: (RNAi) WBPaper00036244; (RNAi) WBPaper00029058
- cfp-1: (allele) WB:WBVar01474359
- cgh-1: (allele) WBPaper00040966; (RNAi) WBPaper00032974; (RNAi) WBPaper00026846; 3 more
- cgt-3: (allele) WB:WBVar02146687
- cha-1: (allele) WB:WBVar00600881
- chaf-2 (CAF1B/HIR1 beta-propeller domain-containing protein): (RNAi) WBPaper00026635
- chc-1: (allele) WB:WBVar00251687; (RNAi) WBPaper00038381
- chd-7: (allele) WB:WBVar01474023
- chin-1: (allele) WB:WBVar00250871
- chk-1 (Serine/threonine-protein kinase chk-1): (allele) WB:WBVar00249960; (RNAi) WBPaper00027135
- chl-1: (allele) WB:WBVar00251123
- chp-1: (allele) WB:WBVar00251186
- chs-1: (RNAi) WBPaper00038381
- chs-2: (allele) WB:WBVar00252018
- chst-1 (Carbohydrate sulfotransferase chst-1): (allele) WB:WBVar00249613
- chtb-1 (Chitin binding domain (ChtBD2) containing chtb-1): (allele) WB:WBVar00600879
- chtl-1 (Choline transporter-like protein 1): (RNAi) WBPaper00029258
- cid-1: (allele) WBPaper00039858
- cir-1: (allele) WB:WBVar00250583; (RNAi) WBPaper00029258; (RNAi) WBPaper00036278
- cki-1 (Cyclin-dependent kinase inhibitor 1): (RNAi) WBPaper00029258; (RNAi) WBPaper00006209
- cks-1 (Cyclin-dependent kinases regulatory subunit): (allele) WB:WBVar00252466
- clec-171 (PAN-3 domain-containing protein): (RNAi) WBPaper00029258
- clec-178: (RNAi) WBPaper00029258
- clec-217: (allele) WB:WBVar02125136
- clec-98: (allele) WB:WBVar00251775
- clh-2: (allele) WB:WBVar00249416
- clh-5: (allele) WB:WBVar00249464
- clhm-1: (allele) WB:WBVar00252624
- clk-1: (allele) WB:WBVar00241238
- clk-2: (allele) WB:WBVar00089075; (allele) WB:WBVar00250518; (RNAi) WBPaper00004951; 1 more
- clpf-1: (RNAi) WBPaper00029258
- clpp-1: (allele) WB:WBVar01474183
- cls-1: (RNAi) WBPaper00004951
- clsp-1: (allele) WB:WBVar00250461; (RNAi) WBPaper00029258
- cmd-1: (RNAi) WBPaper00026635; (RNAi) WBPaper00038381
- cmtr-1: (RNAi) WBPaper00038381
- cng-2: (allele) WB:WBVar00252782
- cnt-2: (allele) WB:WBVar00251230
- cof-2: (allele) WB:WBVar00250364
- cog-1: (allele) WBPaper00006052; (allele) WBPaper00030973
- cogc-2: (allele) WB:WBVar01473772
- cogc-4: (RNAi) WBPaper00038381
- cogc-6: (allele) WB:WBVar00251407; (allele) WB:WBVar02148339
- cogc-8 (Conserved oligomeric Golgi complex subunit 8): (allele) WB:WBVar00251723
- col-131: (RNAi) WBPaper00038381
- col-150: (allele) WB:WBVar02125532
- col-151: (allele) WB:WBVar02125563
- col-185: (allele) WB:WBVar02146689
- col-35: (RNAi) WBPaper00029258
- col-36: (allele) WB:WBVar02148336
- col-48: (RNAi) WBPaper00029258
- col-74: (allele) WB:WBVar02148200
- col-84 (Nematode cuticle collagen N-terminal domain-containing protein): (RNAi) WBPaper00029258
- com-1: (allele) WBPaper00031197
- copa-1: (RNAi) WBPaper00038381
- copb-1: (RNAi) WBPaper00038381
- copb-2: (RNAi) WBPaper00038381
- copd-1: (RNAi) WBPaper00038381
- copg-1: (RNAi) WBPaper00038381
- copz-1: (RNAi) WBPaper00038381
- coq-1: (allele) WBPaper00003985; (allele) WB:WBVar00250173
- coq-6: (allele) WB:WBVar00252062
- cor-1: (allele) WB:WBVar00249796
- cosa-1: (allele) WB:WBVar00252022
- cox-11 (Cytochrome c oxidase assembly protein COX11, mitochondrial): (allele) WB:WBVar02146663
- cox-19: (allele) WB:WBVar00296413
- cox-4: (allele) WB:WBVar00252535; (RNAi) WBPaper00040984
- cox-5B: (allele) WB:WBVar00252407
- cox-6A: (RNAi) WBPaper00026635
- cox-6B: (allele) WB:WBVar00252022; (RNAi) WBPaper00040984
- cox-6C: (RNAi) WBPaper00029258; (RNAi) WBPaper00040984
- cpar-1: (allele) WB:WBVar00251466; (RNAi) WBPaper00029258
- cpb-1: (allele) WB:WBVar00251648
- cpf-1: (allele) WB:WBVar00252689
- cpg-4: (allele) WB:WBVar00252813
- cpg-8: (RNAi) WBPaper00005160
- cpsf-1: (RNAi) WBPaper00029258; (RNAi) WBPaper00038381
- crb-1: (allele) WB:WBVar01473806
- crls-1: (allele) WBPaper00040537
- csc-1: (RNAi) WBPaper00029258
- csk-1: (allele) WB:WBVar00250877
- csn-1: (RNAi) WBPaper00029258
- csn-2 (COP9 signalosome complex subunit 2): (allele) WB:WBVar00251650; (allele) WB:WBVar02141150; (RNAi) WBPaper00038381
- csn-4: (allele) WB:WBVar00252700; (RNAi) WBPaper00029258
- csn-5: (allele) WB:WBVar02141090; (RNAi) WBPaper00029258
- csn-6: (RNAi) WBPaper00038381
- csnk-1: (allele) WB:WBVar00250727; (RNAi) WBPaper00027756
- csr-1: (allele) WB:WBVar00249914; (RNAi) WBPaper00025139
- ctbp-1: (allele) WB:WBVar00600884; (allele) WB:WBVar02125494; (allele) WB:WBVar02145072
- ctnb-1: (allele) WB:WBVar00252394
- ctps-1: (RNAi) WBPaper00038381
- ctr-9: (allele) WB:WBVar02125616
- cts-1: (allele) WB:WBVar01474216; (RNAi) WBPaper00040984
- cubn-1: (allele) WB:WBVar01473860
- cul-1: (allele) WB:WBVar00144284; (allele) WB:WBVar00600956; (RNAi) WBPaper00029258
- cul-4: (allele) WB:WBVar00251236
- cul-5: (RNAi) WBPaper00028947
- cup-15: (allele) WB:WBVar02146654
- cup-2: (allele) WB:WBVar00251662
- cus-2: (RNAi) WBPaper00036244
- cuti-1 (Protein cuti-1): (allele) WB:WBVar00250382; (allele) WB:WBVar02146843
- cutl-16: (allele) WB:WBVar02145144
- cyb-3: (RNAi) WBPaper00038381; (RNAi) WBPaper00036019
- cyc-1: (RNAi) WBPaper00026635; (RNAi) WBPaper00056243
- cyc-2.1: (allele) WB:WBVar01473836; (allele) WB:WBVar01474191
- cyc-2.2 (putative cytochrome c 2.2): (allele) WB:WBVar01473860
- cyd-1: (RNAi) WBPaper00036019
- cye-1: (allele) WBPaper00003985; (allele) WBPaper00004382; (RNAi) WBPaper00029258
- cyk-1: (allele) WB:WBVar00296740; (allele) WB:WBVar00600865; (allele) WB:WBVar00604026; 1 more
- cyk-4: (RNAi) WBPaper00029258; (RNAi) WBPaper00038381
- cyk-7: (RNAi) WBPaper00036429; (RNAi) WBPaper00038381
- cyl-1: (RNAi) WBPaper00036019
- cyn-12: (RNAi) WBPaper00036244
- cyn-15: (RNAi) WBPaper00036244
- cyn-4: (allele) WB:WBVar00241119
- cyp-42A1: (RNAi) WBPaper00029258
- czw-1: (RNAi) WBPaper00032463; (RNAi) WBPaper00038381
- D1007.20: (RNAi) WBPaper00038381
- D1007.4: (RNAi) WBPaper00040559
- D1009.t2: (allele) WB:WBVar00251037
- D1046.2: (allele) WB:WBVar00249567; (allele) WB:WBVar00249568
- D1046.6: (RNAi) WBPaper00036244; (RNAi) WBPaper00029058
- D1069.3: (allele) WB:WBVar00296344
- D2007.2: (allele) WB:WBVar01473817
- D2096.11: (RNAi) WBPaper00005486
- daam-1: (allele) WBPaper00041258
- dad-1: (RNAi) WBPaper00038381
- daf-11: (allele) WB:WBVar02146300
- daf-14 (Smad-related protein daf-14): (allele) WB:WBVar02146296
- daf-2: (allele) WBPaper00001923; (allele) WBPaper00044292; (allele) WB:WBVar00250244; 1 more
- daf-31: (allele) WB:WBVar00251656
- daf-4: (allele) WB:WBVar00249749
- daf-9: (allele) WBPaper00005086
- dars-1: (RNAi) WBPaper00038381
- dars-2: (allele) WB:WBVar00252406; (RNAi) WBPaper00029258
- dbd-5: (RNAi) WBPaper00006039
- dcap-1 (mRNA-decapping enzyme 1): (allele) WB:WBVar02148008
- dcn-1: (RNAi) WBPaper00029258
- dcr-1: (allele) WBPaper00035199; (RNAi) WBPaper00004923; (RNAi) WBPaper00005486
- ddb-1: (allele) WB:WBVar00250734; (RNAi) WBPaper00028868
- ddl-1: (RNAi) WBPaper00038381
- ddx-10: (RNAi) WBPaper00029258
- ddx-15: (allele) WB:WBVar00252573; (RNAi) WBPaper00029258; (RNAi) WBPaper00031057; 1 more
- ddx-17: (allele) WB:WBVar00251961
- ddx-23: (RNAi) WBPaper00029258; (RNAi) WBPaper00031057; (RNAi) WBPaper00036244
- ddx-27: (allele) WB:WBVar01474058
- ddx-46: (allele) WB:WBVar00296686; (RNAi) WBPaper00029258
- deb-1: (RNAi) WBPaper00036019
- degt-1 (Acid-sensing ion channel 1): (allele) WB:WBVar02144067; (allele) WB:WBVar02148285
- del-3: (allele) WB:WBVar02145161
- denn-4: (allele) WB:WBVar01474448
- dgk-5: (allele) WB:WBVar02145144
- dgn-1: (allele) WBPaper00032026
- dgtr-1: (RNAi) WBPaper00038381
- DH11.5: (allele) WB:WBVar00251956
- dhc-1: (allele) WBPaper00035598; (RNAi) WBPaper00038381
- dhfr-1: (allele) WB:WBVar00317377; (RNAi) WBPaper00029258
- dhgd-1: (allele) WB:WBVar02125511
- dhhc-6: (RNAi) WBPaper00029258
- dhs-4: (allele) WB:WBVar00250523
- die-1: (allele) WB:WBVar00600987
- din-1: (allele) WB:WBVar01429566; (RNAi) WBPaper00027756
- dlc-1: (allele) WB:WBVar00251926; (RNAi) WBPaper00050447
- dld-1 (Dihydrolipoyl dehydrogenase, mitochondrial): (allele) WB:WBVar00296685; (RNAi) WBPaper00040984
- dlg-1: (RNAi) WBPaper00032467
- dli-1: (RNAi) WBPaper00027135
- dlst-1 (Dihydrolipoyllysine-residue succinyltransferase component of 2-oxoglutarate dehydrogenase complex, mitochondrial): (RNAi) WBPaper00029258
- dmd-4: (allele) WB:WBVar00250911
- dmd-5: (allele) WB:WBVar00250725
- dnc-1: (allele) WB:WBVar00604063; (RNAi) WBPaper00040984
- dnc-3: (allele) WB:WBVar00251218
- dnc-5: (allele) WB:WBVar02125160; (allele) WB:WBVar02141088
- dnj-10: (allele) WB:WBVar00600839
- dnj-12 (DNaJ domain (prokaryotic heat shock protein)): (allele) WB:WBVar00600830
- dnj-13: (allele) WB:WBVar02125511; (RNAi) WBPaper00029258
- dnj-15: (allele) WB:WBVar00600818
- dnj-18 (J domain-containing protein): (allele) WB:WBVar00600883
- dnj-21: (allele) WBPaper00003985; (RNAi) WBPaper00029258
- dnj-22: (allele) WB:WBVar00600819; (RNAi) WBPaper00005486
- dnj-24: (allele) WB:WBVar02125189
- dnj-26: (allele) WB:WBVar02146844
- dnj-29: (allele) WB:WBVar00600847
- dnj-3 (J domain-containing protein): (allele) WB:WBVar02125140
